Disease: cranioectodermal dysplasia
Species: Homo sapiens
Database: Alliance of Genome Resources disease annotations
Description: A syndrome that is characterized by characterized by sagittal craniosynostosis and facial, ectodermal, and skeletal anomalies.
Identifier: DOID:0050577
Synonyms: Levin syndrome; Sensenbrenner syndrome
Parent terms: is a autosomal recessive disease; is a ectodermal dysplasia; is a craniosynostosis
Child terms with annotated genes: cranioectodermal dysplasia 1 (1); cranioectodermal dysplasia 2 (1); cranioectodermal dysplasia 3 (1); cranioectodermal dysplasia 4 (1)
Evidence codes: IAGP association of genotype and phenotype

Associated genes (2):
- CILK1 (ciliogenesis associated kinase 1): implicated, IAGP
- IFT140 (intraflagellar transport 140): implicated, IAGP

Further genes annotated to more specific terms (4):
- WDR19 (WD repeat domain 19)
- IFT122 (intraflagellar transport 122)
- IFT43 (intraflagellar transport 43)
- WDR35 (WD repeat domain 35)
